Organism: Homo sapiens
Source: Enrichr library DisGeNET
Set type: genes associated with a disease
Resource: https://www.disgenet.org

Genes (17):
- CCR7 (C-C motif chemokine receptor 7)
- PIK3CB (phosphatidylinositol-4,5-bisphosphate 3-kinase catalytic subunit beta)
- EGFR (epidermal growth factor receptor)
- PIK3CG (phosphatidylinositol-4,5-bisphosphate 3-kinase catalytic subunit gamma)
- PIK3CA (phosphatidylinositol-4,5-bisphosphate 3-kinase catalytic subunit alpha)
- ACTB (actin beta)
- PTEN (phosphatase and tensin homolog)
- TP53 (tumor protein p53)
- SKP1 (S-phase kinase associated protein 1)
- PIK3CD (phosphatidylinositol-4,5-bisphosphate 3-kinase catalytic subunit delta)
- POTEF (POTE ankyrin domain family member F)
- CDKN2A (cyclin dependent kinase inhibitor 2A)
- MAGEA2 (MAGE family member A2)
- MAGEA2B (MAGE family member A2B)
- CDH1 (cadherin 1)
- HIF1A (hypoxia inducible factor 1 subunit alpha)
- CCNB1 (cyclin B1)

Gene list: Malignant neoplasm tonsil
